PMC9710780-pone.0278155.s001.xlsx-Up-reg DEG-Ex-NRGN
Homo sapiens, Enrichr library Rummagene signatures

Study: PMC9710780
Set type: gene sets mined from supplementary tables of open-access papers
Resource: https://rummagene.com/

Labelled up (167):
AGFG1, AGPAT5, AK5, ANAPC11, AP2M1, APOO, ARHGAP26, ARHGEF25, ARIH1, ATP5F1D, ATP5MC2, ATP5MJ, ATP5MK, BCL11A, BMPER, BMPR2, BOD1L1, BRAF, CACNA2D1, CAMKMT, CAMKV, CCSAP, CD83, CGGBP1, CIT,
CNRIP1, CNTN5, COG5, COPRS, COX4I1, COX6B1, CRTC3, DGKZ, DHFR, DHFR2, DPP8, DSTN, DTNA, DYNLRB1, EEA1, EIF1B, EIF3L, ELAVL3, ELMOD1, EPN2, ETV5, FARS2, FGF14, FRMD3, FRMPD4,
FRRS1L, GFOD1, GGNBP2, GIPC2, GOLGB1, GPALPP1, GRIP1, GRM5, GTF2I, GUCY1B1, H1-10, HCFC1R1, HINT1, HNRNPDL, HNRNPM, HPCA, HSPA8, IGF1R, JUND, KCNK1, KCNQ3, KCNQ5, KIF1B, KIF5C, LMO3,
LMO4, MACROH2A1, MAP2, MAP3K10, MAP4, MAPK1, MAPK8IP3, MAST4, METTL15, METTL15P1, MKLN1, MORF4L1, MPDZ, MRPS5, NCOR1, NDFIP2, NDUFB2, NEGR1, NENF, NISCH, NKAIN2, NPTX1, OAZ2, OSBPL6, OSBPL8,
PARM1, PCDH7, PCM1, PEA15, PEBP1, PHIP, PODXL2, POM121, POM121B, POM121C, POU6F2, PPFIA2, PPIA, PPM1E, PREPL, PRKAR1B, PRKD1, PSME4, PSTK, PTGES3, PTMS, PTPRA, RAB5B, RBFOX1, RCAN2,
RIMS1, RNF187, RNF216, RPL27A, RPL28, RPL4, RPS25, RRAGA, RSRP1, SEC23A, SEC62, SMAD2, SMARCD3, SNCA, SNCB, SPIN1, ST7, SYNE1, SYNGR1, SYT7, TACC1, TCEAL1, TCEAL3, TCEAL5, TMEM259,
TMSB10, TNIK, TPI1, TRHDE, TSHZ2, UBE2B, UBE2QL1, UCHL1, VAPA, WASF1, WDR47, YWHAB, YWHAH, ZDBF2, ZFAND5, ZNF148, ZYG11B
